microRNA set: GO0016712 oxidoreductase activity with incorporation or reduction of molecular oxygen reduced flavin or flavoprotein
Species: Homo sapiens
Database: miEAA, miRWalk GO mature

microRNAs (14):
hsa-miR-19b-3p, hsa-miR-124-3p, hsa-miR-488-3p, hsa-miR-26b-5p, hsa-miR-27b-3p, hsa-let-7e-5p, hsa-let-7f-5p, hsa-miR-221-3p, hsa-miR-132-3p, hsa-miR-335-5p, hsa-let-7b-5p, hsa-miR-488-5p, hsa-miR-340-5p, hsa-miR-106a-5p
